Organism: Gallus gallus
Source: Gene Ontology annotations
Aspect: biological process
Evidence codes: IEA electronic annotation

Genes annotated directly (1):
- GREM1 (gremlin 1, DAN family BMP antagonist): involved in, IEA

GO term: negative regulation of osteoclast proliferation
Any process that decreases the rate, frequency, or extent of the multiplication or reproduction of osteoclasts, resulting in the expansion of an osteoclast cell population.
Identifier: GO:0090291
Parent terms: is a negative regulation of leukocyte proliferation; is a regulation of osteoclast proliferation
Regulates: negatively regulates osteoclast proliferation
